Organism: Xenopus tropicalis
Source: Alliance of Genome Resources disease annotations
Evidence codes: IEA electronic annotation

Associated genes (1):
- f8 (coagulation factor 8): implicated via orthology, IEA based on F8 (Rno)

Disease: hemarthrosis
Bleeding into the joints. It may arise from trauma or spontaneously in patients with hemophilia.
Identifier: DOID:801
Synonyms: Hemarthroses
Parent terms: is a arthropathy; is a Hemorrhage
